Set: TAX1BP1 human tf ARCHS4 coexpression
Species: Homo sapiens
Database: Enrichr library ARCHS4 TFs Coexp
Set type: genes whose expression correlates most with the named gene across public RNA-seq samples
Resource: http://amp.pharm.mssm.edu/archs4

Genes (299):
BIRC2, EMC2, EBLN1, HNRNPA1P8, UBE2L3, MORN2, TUBB8P7, RAB11A, DCDC2, ACCSL, LAPTM4A, CTBS, SELENOS, PPIC, MOS, VPS35, DPPA3, PWP1, TWF1, PDCD10, ODR4, ESCO1, CHMP5, ERO1A, LSM5,
SOHLH2, TMEM35B, GDF9, DCUN1D1, RPL26L1, LAMP2, BCAP29, DNMT1, PCNP, CLDN12, IQUB, ATP6V1G1, PGM3, CFAP43, ANXA7, SMIM30, GPBP1, CAST, ERP44, RP3-454G6.2, PAIP1, SVOPL, SEPTIN7, FAM220A, POLR2K,
MEIKIN, TUBB8P10, DPY30, RB1CC1, ADD3, ARB2BP, IFRD1, MED7, TRIP11, GPRC5A, TUBBP5, DPH3, TAF13, SGMS2, FAM13A, MRPL22, CDK7, DEPDC7, RAB25, DNAJC3, ARL6IP5, MORF4L1, CARMIL1, TVP23B, TUBB8B,
MRPS18C, UBE2Q2, EVI5, DSTN, CHP1, DCUN1D5, CCNH, GRHL1, RBX1, TMEM263, COPB2, MIER1, PSMD12, TBC1D23, TM9SF2, GOLGA5, DDX10, SNX6, EMC3, KPNA7, RAB18, ESRP1, COPS4, PDE8B, SF3B6,
GTF2A1L, MICAL2, DLGAP5, MRPL13, OR8G5, CHURC1-FNTB, CHST9, SPCS2, DMRTB1, DNAH9, ATP6V0E1, AP3B1, COQ10B, TUBB7P, DNAH10, CHURC1, SNX14, TMCO1, TMBIM6, AURKA, GOLGA4, SBDS, LMBRD1, RSPH4A, NCAPD2P1,
ARMC2, RP1-253B10.1, AGR3, GGACT, CIRSR, SEC22B, TMEM59, ATP6V1D, TXNDC9, DPM1, COXFA4, C11orf58, ACTL8, CPNE3, EIF2S1, ATP6V1E1, TMF1, NDUFA5, DYNLT3, H1-1, CCDC25, OOSP2, NEK11, COPB1, MRPL33,
TMEM232, YWHAZ, TPMT, UBE2H, DNAI7, USP16, ELF3, LSM3, NIT2, RNF34, DRC11, BOD1, OSTC, SERINC3, SPAG6, BBOF1, C6orf62, AK6, OSER1, TRMT10A, LYPD6B, TMEM60, NLRP9, COX14, UBE2B,
MSH3, UGCG, GOLT1B, HIGD1A, DPPA5, ANXA2, S100A10, MOSPD1, OOEP, SRP19, PSMA6, RAB1A, OOSP1, YWHAB, NLRP13, TUBA4B, COPS8, CFAP96, SRP9, UFM1, INPP4B, USP2, TUBB8, SDCBP, SUB1,
CALM2, REC114, SEC61B, TECTA, TMED4, PTTG1, SPAG16, CD59, DAAM1, WEE2, MRPL47, SRP14, EXOC1, DYNLT1, SRPRB, RSPH1, LIMA1, PSMA3, CAPZA2, ING3, VGLL1, PSMA5, ZAR1L, SCP2, CETN2,
PCP4L1, SNTN, ERGIC2, H1-8, IBTK, PSMA4, ZAR1, PSMD11, SELENOK, ZNF840P, DAD1, NDFIP2, TOM1L1, EZHIP, NLRP4, PRELID3B, CDS1, PSMD14, GEMIN5, HPF1, TMEM87A, GOLGB1, SLU7, GNA14, BAZ1A,
CSNK1G3, MBNL2, BCL2L10, BUD23, VPS29, IAH1, BPGM, TRIM77, ATP5MK, KCNK1, TPRXL, SAR1A, CFAP58, CCZ1, PRR15, POMP, VAPA, TMEM50B, DYNC2H1, MDH1, SSR1, CSNK1A1, GABARAPL2, TBL1XR1, TULP3,
TUBB8P9, C14orf119, PDCL3, DNAJC15, TUBB8P8, SELENOT, MYL12B, SUMO1, PSMA2, SKP1, CFAP300, C1GALT1C1, DYNLL1, SH2D4A, WASL, PNPLA8, ECI2, TSG101, SAP18, PRDX1, NOL8, RIOK3, YPEL5, CCDC146
